# Cancer stem cell, Colorectum, Colorectum Cancer

Organism: Mus musculus
Source: CellMarker 2.0
Tissue: Colorectum
Condition: Colorectum Cancer

Marker genes (4):
- Prom1 (prominin 1): reported as CD133; experiment (PMID 23161081, 24921913)
- Alcam (activated leukocyte cell adhesion molecule): reported as CD166; experiment (PMID 20826154)
- Dclk1 (doublecortin-like kinase 1): experiment (PMID 25723399, 28148261)
- Cd44 (CD44 antigen): experiment (PMID 24921913)

Papers: Characterization of the intestinal cancer stem cell marker CD166 in the human and mouse gastrointestinal tract. Gastroenterology 2010 (PMID 20826154) | New Insights into the CD133 (Prominin-1) Expression in Mouse and Human Colon Cancer Cells. Advances in experimental medicine and biology 2012 (PMID 23161081) | Prognostic significance of CD44 variant 2 upregulation in colorectal cancer. British journal of cancer 2014 (PMID 24921913) | Doublecortin-like kinase 1 is elevated serologically in pancreatic ductal adenocarcinoma and widely expressed on circulating tumor cells. PloS one 2015 (PMID 25723399) | Dclk1, a tumor stem cell marker, regulates pro-survival signaling and self-renewal of intestinal tumor cells. Molecular cancer 2017 (PMID 28148261)
